# regulation of metanephric nephron tubule epithelial cell differentiation

Organism: Macaca mulatta
Source: Gene Ontology annotations
Aspect: biological process
Evidence codes: IEA electronic annotation

Any process that modulates the frequency, rate or extent of metanephric nephron tubule epithelial cell differentiation.

Genes annotated directly (1):
- LIF (LIF interleukin 6 family cytokine): involved in, IEA

Further genes annotated to more specific terms (1):
- STAT1 (signal transducer and activator of transcription 1)

Identifier: GO:0072307
Parent terms: is a regulation of nephron tubule epithelial cell differentiation
Regulates: regulates metanephric nephron tubule epithelial cell differentiation
Child terms with annotated genes: negative regulation of metanephric nephron tubule epithelial cell differentiation (1)
